fatty liver disease
Homo sapiens, Harmonizome dataset GWASdb SNP-Disease Associations

A lipid storage disease characterized by the accumulation of large vacuoles of triglyceride fat in liver cells via the process of steatosis. (Human Disease Ontology, DOID_9452)

Link: http://jjwanglab.org/gwasdb/gwasdb2/gwasdb2/go_trait/DOID:9452
Set type: disease
Association: gene-disease associations by manual GWAS curation
Measurement: genetic association by data aggregation from genome-wide association and other genetic association studies

Genes (197):
ICAM1, ICAM5, ABO, S1PR2, MRPL4, PNPLA3, ICAM3, PDE4A, RAVER1, LOC157273, SH2B3, ATXN2, RELA, CDC37, SAMM50, PARVB, HECTD4, NCAN, SMARCA4, PTPN11, TYK2, COL13A1, TP63, FDFT1, CRACR2A,
EHBP1L1, FARP1, SLC38A8, TLCD4-RWDD3, LOC643339, LCP1, SLC9A9, ST8SIA1, YIPF1, MSRA, SEL1L3, MACROD2, DCLK1, CACNA2D1, SLC46A3, ARL15, RBMS3, KCNJ4, SHROOM3, SLC14A2, GALNTL6, PRKN, ATXN10, CAND1, SCN5A,
ZSCAN16, SYN3, SASH1, SLC44A4, MIER2, USP13, JARID2, LAMC1, PRG2, CCDC28A, RHOBTB1, LOC729950, HCG18, SHISA6, EHMT2, RCSD1, FFAR4, TMEM132D, ANKRD40CL, DLGAP1, KAZN, ASZ1, SDK1, RYR2, CRYL1,
PLCB1, ZNF212, ZNF282, DSCAM, LINC00511, MTHFD1L, SCAPER, CELF2, CCR6, NTM, USP48, SYVN1, SLC45A1, POLR2B, C4orf50, LOC100132891, CGNL1, PDGFC, GPM6A, SEMA5A, TRIOBP, PDE4D, IGF1R, NUSAP1, ESR1,
EGFR, COL19A1, MCF2L, PALLD, DZANK1, UST, KLRC1, ELOVL6, LRP1B, RAB31, ROBO1, PRKCB, EFNA1, ROR2, NCLN, SH2D3C, CER1, WHR1, TTPAL, RBFOX3, DIAPH3, SKIC2, SBF2, CHST11, ARHGAP42,
TCTN2, PFKFB3, FAN1, DRC1, CNGB1, SLC7A8, BANF2, NELL1, FLRT3, PIEZO2, ADAMTSL4, CD48, MAP3K7, LAMC2, ARID5B, RPS6KA2, TJP2, EPHA5, TIAM1, C7orf33, MYO5C, TMEM132B, ANKS1B, FLJ45831, KCNQ1,
MIR31HG, ACER2, MKLN1, HOPX, CFTR, INPP4B, PRKDC, GALNT14, GALNT13, LINC00536, LOC100506207, COL4A1, BCAT1, NALCN, ENPEP, ZSCAN23, LRRC2, KCNJ6, FRMD6, ANK2, THTPA, ELAVL2, PIK3R5, FUT8, TPRG1,
SEMA5B, TLCD4, NRG1, COL4A3, MYOM3, NCAM1, EYS, IQGAP1, TMEM163, SLC15A2, CDH4, TECRL, TASOR, ADH7, PLD5, GCKR, CC2D2A, ATXN7L1, ZHX2, PTPRG, RPS6KA1, RYR3
